Organism: Homo sapiens
Source: GTRD 20.06 (part 5 of 6)
Method: at least one ChIP-seq meta-cluster of the factor in the promoter, -1000 to +100 bp from the transcription start site

Bound genes, continued:
NDUFAF6, NDUFAF7, NDUFAF8, NDUFB10, NDUFB11, NDUFB2, NDUFB2-AS1, NDUFB3, NDUFB4, NDUFB6, NDUFB7, NDUFC1, NDUFC2, NDUFC2-KCTD14, NDUFS2, NDUFS3, NDUFS6, NDUFS7, NDUFS8, NDUFV1, NDUFV1-DT, NDUFV2, NDUFV2-AS1, NDUFV3, NEAT1,
NEBL, NECAB1, NECAB2, NECAB3, NECAP1, NECAP2, NECTIN1, NECTIN1-AS1, NECTIN2, NECTIN3, NECTIN4, NEDD1, NEDD4, NEDD4L, NEDD8, NEDD8-MDP1, NEDD9, NEFH, NEFL, NEGR1, NEIL1, NEIL2, NEIL3, NEK1, NEK10,
NEK11, NEK2, NEK2-DT, NEK3, NEK4, NEK5, NEK8, NEK9, NELFA, NELFB, NELFCD, NELL2, NEMP1, NEMP2, NEMP2-DT, NENF, NEO1, NEPRO-AS1, NES, NET1, NEU1, NEU2, NEU3, NEUID, NEURL1,
NEURL1-AS1, NEURL1B, NEURL2, NEURL4, NEUROD1, NEUROD2, NEUROD4, NEUROG1, NEUROG2, NEUROG2-AS1, NEUROG3, NEXMIF, NEXN, NF2, NFASC, NFAT5, NFATC1, NFATC2, NFATC2IP, NFATC3, NFATC4, NFE2, NFE2L1, NFE2L1-DT, NFE2L2,
NFE2L3, NFIA, NFIA-AS1, NFIA-AS2, NFIB, NFIC, NFIL3, NFIX, NFKB1, NFKBIA, NFKBIB, NFKBID, NFKBIE, NFKBIL1, NFKBIZ, NFRKB, NFS1, NFU1, NFX1, NFXL1, NFYA, NFYC, NGDN, NGEF, NGFR,
NGFR-AS1, NGLY1, NHEJ1, NHERF2, NHERF4, NHLH2, NHLRC3, NHLRC4, NHP2, NHS, NHSL1, NHSL2, NHSL3, NIBAN1, NIBAN2, NIBAN3, NICN1, NID1, NID2, NIF3L1, NIFK, NIFK-AS1, NIN, NINJ1, NINJ2-AS1,
NINL, NIP7, NIPA2, NIPA2P1, NIPAL1, NIPAL2, NIPAL3, NIPAL4, NIPBL, NIPSNAP1, NIPSNAP2, NISCH, NIT1, NKAIN1, NKAIN2, NKAIN3, NKAIN4, NKAPD1, NKAPP1, NKD1, NKD2, NKG7, NKILA, NKIRAS1, NKIRAS2,
NKPD1, NKRF, NKTR, NKX2-1, NKX2-2, NKX2-5, NKX6-1, NKX6-2, NLE1, NLGN1, NLGN2, NLGN3, NLK, NLN, NLRC5, NLRP10, NLRP14, NLRP2, NLRX1, NMBR, NMD3, NME1, NME1-NME2, NME2, NME3,
NME4, NME7, NME9, NMI, NMNAT1, NMNAT2, NMNAT3, NMRAL1, NMRAL2P, NMRK1, NMRK2, NMT1, NMT2, NMU, NMUR1, NNMT, NNT, NOA1, NOAZFP, NOB1, NOC3L, NOC4L, NOCT, NOD1, NOD2,
NODAL, NOG, NOL11, NOL3, NOL4, NOL4L, NOL4L-AS1, NOL6, NOL7, NOL8, NOL9, NOLC1, NOM1, NONO, NOP14, NOP16, NOP2, NOP53, NOP56, NOP9, NOPCHAP1, NOS1AP, NOS2, NOS2P3, NOSIP,
NOTCH1, NOTCH2, NOTCH2P1, NOTCH3, NOTUM, NOVA1, NOVA1-DT, NOVA2, NOX4, NOX5, NOXA1, NOXO1, NPAS1, NPAS2, NPAS3, NPAT, NPB, NPBWR2, NPC1, NPC2, NPDC1, NPEPPS, NPEPPSP1, NPFF, NPHP1,
NPHP3, NPHP3-ACAD11, NPHP3-AS1, NPHP4, NPHS1, NPIPB2, NPL, NPLOC4, NPM1, NPM3, NPNT, NPPB, NPPC, NPR1, NPR3, NPRL2, NPRL3, NPTN, NPTX1, NPTX2, NPY2R, NQO1, NQO1-DT, NQO2, NQO2-AS1,
NR1D1, NR1D2, NR1H2, NR1H3, NR1H4, NR1I3, NR2C1, NR2C2, NR2C2AP, NR2E1, NR2F1, NR2F1-AS1, NR2F2, NR2F2-AS1, NR2F6, NR3C1, NR3C2, NR4A1, NR4A2, NR4A3, NR5A1, NR5A2, NR6A1, NRARP, NRAS,
NRAV, NRBF2, NRBP2, NRCAM, NRDC, NREP, NRG1, NRG2, NRG4, NRGN, NRIP1, NRIP2, NRIP3-DT, NRL, NRM, NRN1, NRN1L, NRP1, NRP2, NRROS, NRSN1, NRSN2, NRSN2-AS1, NRXN2, NRXN2-AS1,
NRXN3, NSA2, NSD2, NSD3, NSFL1C, NSG1, NSG2, NSL1, NSMCE2, NSMCE4A, NSMF, NSRP1, NSUN2, NSUN3, NSUN4, NSUN6, NT5C, NT5C1A, NT5C3A, NT5C3B, NT5DC1, NT5DC2, NT5DC3, NT5M, NTAN1,
NTAQ1, NTF3, NTF4, NTHL1, NTM, NTMT1, NTMT2, NTN1, NTN3, NTN4, NTNG1, NTNG2, NTPCR, NTRK1, NTRK2, NTRK3, NTSR1, NUAK1, NUAK2, NUB1, NUBP1, NUBP2, NUCB1, NUCB2, NUCKS1,
NUCLEOLIN, NUDC, NUDCD1, NUDCD2, NUDT10, NUDT11, NUDT12, NUDT14, NUDT15, NUDT16, NUDT16-DT, NUDT16L1, NUDT18, NUDT19, NUDT2, NUDT21, NUDT22, NUDT3, NUDT4, NUDT5, NUDT6, NUDT9, NUF2, NUFIP1, NUFIP2,
NUMA1, NUMBL, NUP107, NUP133, NUP153, NUP155, NUP188, NUP210, NUP214, NUP37, NUP42, NUP43, NUP54, NUP58, NUP62, NUP62CL, NUP85, NUP88, NUP93, NUP93-DT, NUS1, NUTF2, NUTM2A-AS1, NUTM2B-AS1, NXF1,
NXN, NXNL2, NXPE3, NXPH1, NXPH2, NXPH4, NXT1, NXT2, NYAP1, NYNRIN, OAF, OARD1, OASL, OAT, OAZ1, OAZ2, OAZ3, OBSCN, OBSCN-AS1, OBSL1, OCA2, OCEL1, OCIAD1, OCIAD2, OCLN,
OCRL, OCSTAMP, ODAD1, ODAD2, ODAD3, ODAD4, ODC1, ODF2, ODF2L, ODR4, OFD1, OGA, OGDHL, OGFOD1, OGFOD2, OGFOD3, OGFR, OGFRL1, OGG1, OGT, OIP5-AS1, OLA1, OLFM1, OLFM2, OLFML2A,
OLFML2B, OLFML3, OLIG1, OLIG2, OLMALINC, OMA1, ONECUT1, ONECUT2, OPA3, OPLAH, OPN3, OPRD1, OPRL1, OPRM1, OPTN, OR10AE3P, OR1N2, OR1X1P, OR1X5P, OR7E14P, ORAI1, ORAI2, ORAI3, ORC1, ORC2,
ORC3, ORC4, ORC5, ORC6, ORMDL1, ORMDL2, ORMDL3, OS9, OSBP, OSBP2, OSBPL10, OSBPL11, OSBPL1A, OSBPL5, OSBPL8, OSBPL9, OSCAR, OSER1, OSER1-DT, OSGEP, OSGIN1, OSGIN2, OSM, OSMR, OSR2,
OST4, OSTC, OSTF1, OSTM1, OTOF, OTOG, OTOP2, OTUB1, OTUB2, OTUD1, OTUD4, OTUD5, OTUD7A, OTUD7B, OTULIN, OTULIN-DT, OTULINL, OTX1, OVCA2, OVOL1, OVOL1-AS1, OVOL2, OVOS2P, OXA1L, OXA1L-DT,
OXCT1, OXGR1, OXLD1, OXNAD1, OXR1, OXSM, OXSR1, P2RX1, P2RX2, P2RX4, P2RX5, P2RX5-TAX1BP3, P2RX6, P2RX7, P2RY4, P2RY6, P3H1, P3H2, P3H2-AS1, P3H3, P3H4, P4HA1, P4HA3, P4HB, P4HTM,
PA2G4, PAAF1, PABIR1, PABIR2, PABIR3, PABPC1, PABPC1L, PABPC4, PACRG, PACRGL, PACS1, PACS2, PACSIN1, PACSIN2, PADI1, PADI2, PADI4, PAEP, PAEPP1, PAF1, PAFAH1B1, PAFAH1B2, PAFAH1B3, PAFAH2, PAG1,
PAGR1, PAICS, PAIP1, PAIP2, PAK1, PAK1IP1, PAK2, PAK3, PAK4, PAK5, PALB2, PALD1, PALLD, PALM, PALM2, PALM2AKAP2, PALM3, PALS1, PALS2, PAM, PAM16, PAMR1, PAN2, PAN3, PANK1,
PANK1-AS1, PANK2, PANK3, PANK3P1, PANK4, PANX1, PANX2, PAOX, PAPLN, PAPOLA, PAPOLG, PAPSS1, PAPSS2, PAQR3, PAQR4, PAQR5, PAQR5-DT, PAQR7, PAQR8, PAQR9, PAQR9-AS1, PARAIL, PARD3B, PARD6A, PARD6B,
PARD6G, PARD6G-AS1, PARGP1, PARK7, PARL, PARM1, PARN, PARP1, PARP10, PARP11, PARP12, PARP14, PARP16, PARP4, PARP6, PARP8, PARP9, PARPBP, PARS2, PARVA, PARVB, PARVG, PASK, PATJ, PATL1,
PATL1-DT, PATL2, PATZ1, PAWR, PAWRP1, PAX2, PAX6, PAX9, PAXBP1, PAXBP1-AS1, PAXIP1, PAXIP1-DT, PBDC1, PBLD, PBRM1, PBX1, PBX1-AS1, PBX2, PBX3, PBX4, PC, PCBD1, PCBD2, PCBP1, PCBP1-AS1,
PCBP2, PCBP3, PCBP4, PCCA, PCCB, PCDH1, PCDH10, PCDH10-DT, PCDH18, PCDH7, PCDH8, PCDH9, PCDHAC1, PCDHB16, PCDHGA11, PCDHGC3, PCDHGC5, PCED1B, PCF11, PCGF1, PCGF2, PCGF3, PCGF3-AS1, PCGF5, PCGF6,
PCID2, PCIF1, PCK2, PCLAF, PCLO, PCM1, PCMT1, PCMTD1, PCMTD2, PCNA, PCNAP4, PCNP, PCNT, PCNX1, PCNX2, PCNX3, PCOLCE, PCOLCE-AS1, PCP4L1, PCSK1, PCSK1N, PCSK2, PCSK4, PCSK5, PCSK6,
PCSK6-AS1, PCSK7, PCSK9, PCTP, PCYOX1, PCYOX1L, PCYT1A, PCYT2, PDAP1, PDCD1, PDCD10, PDCD11, PDCD2, PDCD2L, PDCD4, PDCD5, PDCD6, PDCD6IP, PDCD6IPP2, PDCL3, PDCL3P6, PDE11A, PDE1B, PDE2A, PDE3A,
PDE3B, PDE4A, PDE4B, PDE4C, PDE4D, PDE4D-AS1, PDE4DIP, PDE4DIPP6, PDE5A, PDE6B, PDE6D, PDE6G, PDE7B, PDE7B-AS1, PDE8A, PDE8B, PDE9A, PDF, PDGFA, PDGFA-DT, PDGFB, PDGFC, PDGFD, PDGFRA, PDGFRB,
PDHA1, PDHB, PDHX, PDIA2, PDIA3, PDIA4, PDIA5, PDIA6, PDIK1L, PDK1, PDK2, PDK4, PDLIM1, PDLIM2, PDLIM3, PDLIM4, PDLIM5, PDLIM7, PDP1, PDP2, PDPK1, PDPN, PDPR, PDPR2P, PDRG1,
PDS5A, PDS5B, PDSS2, PDXDC1, PDXDC2P, PDXDC2P-NPIPB14P, PDXK, PDYN, PDZD11, PDZD2, PDZD4, PDZD7, PDZD8, PDZD9, PDZK1, PDZK1IP1, PDZPH1P, PDZRN3, PDZRN4, PEA15-AS1, PEAK3, PEBP4, PEBP4-AS1, PECAM1, PECR,
PEDS1, PEDS1-UBE2V1, PEF1, PEG10, PELATON, PELI1, PELI2, PELI3, PELO, PELP1, PELP1-DT, PEMT, PEPD, PER1, PER2, PER3, PERP, PES1, PEX1, PEX10, PEX11A, PEX11B, PEX11G, PEX12, PEX13,
PEX14, PEX16, PEX19, PEX2, PEX26, PEX3, PEX39, PEX5, PEX5L, PEX7, PFAS, PFDN2, PFDN4, PFDN5, PFDN6, PFKFB2, PFKFB3, PFKFB3-AS1, PFKFB4, PFKL, PFKM, PFKP, PFKP-DT, PFN1, PFN2,
PFN4, PGAM1, PGAM1P5, PGAM5, PGAP1, PGAP2, PGAP3, PGAP6, PGBD2, PGBD4, PGBD5, PGCKA1, PGD, PGF, PGGHG, PGK1, PGLS, PGLS-DT, PGLYRP2, PGM1, PGM2, PGM2L1, PGM3, PGM5P2, PGP,
PGPEP1, PGR, PGRMC2, PGS1, PHACTR2, PHACTR3, PHACTR4, PHAF1, PHAX, PHB1, PHB2, PHC1, PHC2, PHC3, PHETA1, PHETA2, PHF1, PHF10, PHF12, PHF13, PHF14, PHF19, PHF2, PHF20, PHF20L1,
PHF21A, PHF21B, PHF23, PHF24, PHF3, PHF5A, PHF6, PHF7, PHF8, PHGDH, PHIP, PHKA1, PHKA2, PHKB, PHKG2, PHLDA1, PHLDA2, PHLDA3, PHLDB1, PHLDB2, PHLPP1, PHLPP2, PHOSPHO1, PHOSPHO2, PHPT1,
PHRF1, PHTF1, PHTF2, PHYH, PHYHD1, PHYHIP, PHYKPL, PI16, PI4K2A, PI4K2B, PI4KA, PI4KB, PIANP, PIAS1, PIAS2, PIAS3, PIAS4, PIBF1, PICALM, PICART1, PICK1, PIDD1, PIERCE1, PIERCE2, PIEZO1,
PIEZO2, PIF1, PIGB, PIGBOS1, PIGF, PIGH, PIGK, PIGL, PIGM, PIGN, PIGP, PIGQ, PIGR, PIGS, PIGT, PIGU, PIGV, PIGW, PIGX, PIGZ, PIH1D1, PIH1D2, PIK3AP1, PIK3C2B, PIK3C3,
PIK3CA, PIK3CA-DT, PIK3CB, PIK3CD, PIK3CD-AS2, PIK3IP1, PIK3R1, PIK3R2, PIK3R3, PIK3R4, PIK3R5, PIK3R5-DT, PIKFYVE, PILRA, PILRB, PIM1, PIM2, PIM3, PIMREG, PIN1, PIN1-DT, PIN4, PINK1, PINX1, PIP4K2A,
PIP4K2B, PIP4P1, PIP4P2, PIP5K1A, PIP5K1B, PIP5K1C, PIP5KL1, PIPOX, PIR, PIRT, PISD, PITHD1, PITPNA, PITPNA-AS1, PITPNB, PITPNC1, PITPNM1, PITPNM2, PITPNM2-AS1, PITX1, PITX2, PITX3, PIWIL2, PIWIL4-AS1, PJA1,
PJA2, PJVK, PKD1, PKD1L2, PKD1P6, PKD2, PKD2L2, PKDCC, PKIA, PKIB, PKIG, PKM, PKMP3, PKMYT1, PKN1, PKN2, PKNOX1, PKNOX2, PKNOX2-DT, PKP2, PKP3, PKP4, PKP4-AS1, PLA2G12A, PLA2G12B,
PLA2G15, PLA2G3, PLA2G4B, PLA2G4C, PLA2G4E-AS1, PLA2G6, PLA2G7, PLAA, PLAAT1, PLAAT3, PLAC8, PLAG1, PLAGL1, PLAGL2, PLAT, PLAU, PLAUR, PLBD2, PLCB2, PLCB3, PLCB4, PLCD1, PLCD3, PLCG1, PLCG1-AS1,
PLCH1, PLCH2, PLCL2, PLCXD1, PLCXD2, PLD1, PLD2, PLD3, PLD4, PLD5, PLD6, PLEC, PLEKHA2, PLEKHA3, PLEKHA4, PLEKHA5, PLEKHA6, PLEKHA7, PLEKHA8, PLEKHA8P1, PLEKHB1, PLEKHB2, PLEKHF1, PLEKHF2, PLEKHG1,
PLEKHG2, PLEKHG3, PLEKHG4, PLEKHG4B, PLEKHG5, PLEKHG6, PLEKHH1, PLEKHH2, PLEKHJ1, PLEKHM1, PLEKHM1P1, PLEKHM2, PLEKHM3, PLEKHN1, PLEKHO1, PLEKHO2, PLGRKT, PLIN3, PLIN4, PLIN5, PLK1, PLK2, PLK3, PLK4, PLK5,
PLLP, PLOD1, PLOD2, PLOD3, PLPBP, PLPP3, PLPP4, PLPP5, PLPP6, PLPPR2, PLPPR5, PLPPR5-AS1, PLS1, PLS3, PLSCR1, PLSCR3, PLSCR4, PLTP, PLXDC1, PLXDC2, PLXNA1, PLXNA2, PLXNA3, PLXNA4, PLXNB1,
PLXNB2, PLXNB3, PLXNC1, PLXND1, PM20D2, PMAIP1, PMEL, PMEPA1, PMF1, PMF1-BGLAP, PML, PMM1, PMP22, PMPCA, PMS1, PMS2, PMS2P3, PMS2P4, PMVK, PNCK, PNKD, PNKP, PNLIPRP1, PNLIPRP2, PNMA1,
PNMA2, PNMA5, PNMT, PNOC, PNP, PNPLA1, PNPLA2, PNPLA3, PNPLA6, PNPLA7, PNPLA8, PNPO, PNRC1, PNRC1-DT, PNRC2, POC1A, POC5, PODNL1, PODXL, PODXL2, POFUT1, POFUT2, POFUT3, POFUT4, POGK,
POGLUT1, POGLUT3, POGZ, POLA1, POLA2, POLD1, POLD2, POLD3, POLD4, POLDIP3, POLE, POLE2, POLE3, POLE4, POLG, POLG-DT, POLG2, POLH, POLI, POLK, POLL, POLM, POLN, POLR1A, POLR1B,
POLR1C, POLR1E, POLR1G, POLR1H, POLR1HASP, POLR2B, POLR2C, POLR2E, POLR2F, POLR2F-AS1, POLR2G, POLR2H, POLR2I, POLR2J, POLR2J3-UPK3BL2, POLR2J4, POLR2L, POLR2M, POLR3A, POLR3B, POLR3C, POLR3E, POLR3F, POLR3G, POLR3H,
POLR3K, POLRMT, POM121, POM121C, POM121L2, POMGNT1, POMK, POMP, POMT1, POMT2, PON1, PON2, POP1, POP4, POP7, POPDC1, POPDC1-AS1, POPDC3, POR, PORCN, PORCN-DT, POT1, POU2AF1, POU2AF3, POU2F1,
POU2F2, POU2F3, POU3F1, POU3F2, POU4F1, POU4F2, POU4F3, POU5F1, POU5F2, POU6F1, PPA1, PPAN, PPAN-P2RY11, PPARA, PPARD, PPARG, PPARGC1B, PPAT, PPCS, PPDPF, PPEF1, PPFIA1, PPFIA2, PPFIA3, PPFIA4,
PPFIBP1, PPFIBP2, PPHLN1, PPIA, PPIB, PPIC, PPID, PPIE, PPIEL, PPIF, PPIG, PPIH, PPIL3, PPIL4, PPIL6, PPIP5K2, PPL, PPM1A, PPM1B, PPM1D, PPM1E, PPM1F, PPM1G, PPM1H, PPM1J,
PPM1K, PPM1K-DT, PPM1L, PPM1N, PPME1, PPOX, PPP1CA, PPP1CB, PPP1CC, PPP1R10, PPP1R11, PPP1R12A, PPP1R12A-AS1, PPP1R12B, PPP1R12C, PPP1R13B, PPP1R13B-DT, PPP1R13L, PPP1R14B, PPP1R14B-AS1, PPP1R14C, PPP1R15B, PPP1R16A, PPP1R16B, PPP1R18,
PPP1R1A, PPP1R1B, PPP1R2, PPP1R21, PPP1R26, PPP1R26-AS1, PPP1R27, PPP1R35, PPP1R35-AS1, PPP1R36, PPP1R37, PPP1R3B, PPP1R3D, PPP1R3E, PPP1R3F, PPP1R3G, PPP1R7, PPP1R8, PPP1R9A, PPP1R9B, PPP2CA, PPP2R1A, PPP2R1B, PPP2R2A, PPP2R2B,
PPP2R2C, PPP2R2D, PPP2R3A, PPP2R3B, PPP2R3C, PPP2R5A, PPP2R5B, PPP2R5C, PPP2R5E, PPP3CA, PPP3CA-DT, PPP3CB, PPP3CB-AS1, PPP3CC, PPP3R1, PPP4C, PPP4R1, PPP4R2, PPP4R3A, PPP4R3B, PPP4R3B-DT, PPP4R4, PPP5C, PPP5D1P, PPP6C,
PPP6R1, PPP6R2, PPP6R3, PPRC1, PPT2, PPT2-EGFL8, PPTC7, PPWD1, PQBP1, PRADC1, PRADX, PRAF2, PRAG1, PRAME, PRAME-AS, PRAMEF31P, PRANCR, PRAP1, PRB2, PRC1, PRCC, PRCD, PRCP, PRDM1, PRDM10,
PRDM10-DT, PRDM11, PRDM12, PRDM15, PRDM16-DT, PRDM2, PRDM4, PRDM5, PRDM6, PRDM6-AS1, PRDM8, PRDX1, PRDX2, PRDX3, PRDX4, PRDX5, PRDX6, PREB, PRECSIT, PRELID2, PRELID3A, PRELP, PREP, PREX1, PREX2,
PRF1, PRH1, PRH1-PRR4, PRH2, PRICKLE1, PRICKLE2, PRICKLE3, PRIM1, PRIM2, PRIMA1, PRIMPOL, PRKAA1, PRKAA2, PRKAB2, PRKACA, PRKACB, PRKAG1, PRKAG2, PRKAR1A, PRKAR1B, PRKAR1B-AS1, PRKAR2A, PRKAR2A-AS1, PRKAR2B, PRKCA,
PRKCB, PRKCD, PRKCE, PRKCG, PRKCH, PRKCI, PRKCQ, PRKCQ-AS1, PRKCSH, PRKCZ, PRKCZ-DT, PRKD1, PRKD2, PRKD3, PRKD3-DT, PRKDC, PRKG1, PRKG1-AS1, PRKG2, PRKN, PRKRA, PRKRIP1, PRMT1, PRMT2, PRMT2IP,
PRMT3, PRMT5, PRMT5-DT, PRMT6, PRMT7, PRMT8, PRMT9, PRNP, PRO1804, PROC, PROCA1, PROCR, PRODH2, PRODHLP, PROK2, PROKR1, PROM2, PRORP, PROS1, PROSER1, PROSER2-AS1, PROSER3, PROX1, PROX1-AS1, PROZ,
PRP4K, PRPF19, PRPF31, PRPF38A, PRPF38B, PRPF39, PRPF39-DT, PRPF4, PRPF40A, PRPF40B, PRPF6, PRPH, PRPS1, PRPS2, PRPSAP1, PRPSAP2, PRR11, PRR12, PRR14, PRR14L, PRR15, PRR22, PRR25, PRR29, PRR29-AS1,
PRR3, PRR36, PRR4, PRR5, PRR5-ARHGAP8, PRR5L, PRR7, PRRC1, PRRC2B, PRRG2, PRRG4, PRRT1, PRRT2, PRRT3, PRRT4, PRRX1, PRRX2, PRSS12, PRSS21, PRSS22, PRSS23, PRSS27, PRSS30P, PRSS33, PRSS35,
PRSS36, PRSS51, PRSS56, PRSS8, PRTFDC1, PRTG, PRTN3, PRUNE1, PRUNE2, PRX, PRXL2A, PRXL2B, PRXL2C, PSAP, PSAPL1, PSAT1, PSCA, PSD, PSD2, PSD2-AS1, PSD3, PSD4, PSEN1, PSEN2, PSENEN,
PSG3, PSG4, PSG6, PSIP1, PSKH1, PSMA1, PSMA2, PSMA3-AS1, PSMA4, PSMA5, PSMA6, PSMA7, PSMB10, PSMB2, PSMB3, PSMB5, PSMB6, PSMB7, PSMB9, PSMC2, PSMC3, PSMC3IP, PSMC4, PSMC5, PSMC6,
PSMD1, PSMD10, PSMD11, PSMD12, PSMD13, PSMD14, PSMD14-DT, PSMD2, PSMD3, PSMD4, PSMD6, PSMD7, PSMD7-DT, PSMD8, PSMD9, PSME1, PSME2, PSME3, PSME3IP1, PSME4, PSMF1, PSMG1, PSMG2, PSMG3, PSMG3-AS1,
PSMG4, PSORS1C1, PSPH, PSRC1, PSTK, PSTPIP1, PSTPIP2, PTAR1, PTBP1, PTBP2, PTBP3, PTCD1, PTCD2, PTCD3, PTCH1, PTCH2, PTCHD1, PTCHD4, PTCSC2, PTDSS1, PTEN, PTENP1, PTENP1-AS, PTER, PTF1A,
PTGDS, PTGER1, PTGER2, PTGER3, PTGER4, PTGES, PTGES2, PTGES2-DT, PTGES3, PTGES3L, PTGES3L-AARSD1, PTGFR, PTGIR, PTGIS, PTGR1, PTGR2, PTGR3, PTGS1, PTGS2, PTH1R, PTH2, PTHLH, PTK2, PTK2B, PTK6,
PTK7, PTMA, PTMS, PTOV1, PTOV1-AS1, PTP4A1, PTP4A2, PTP4A3, PTPA, PTPDC1, PTPMT1, PTPN1, PTPN11, PTPN12, PTPN13, PTPN18, PTPN2, PTPN21, PTPN23, PTPN23-DT, PTPN4, PTPN5, PTPN6, PTPN7, PTPN9,
PTPRA, PTPRB, PTPRCAP, PTPRD, PTPRD-AS1, PTPRD-DT, PTPRE, PTPRF, PTPRG-AS1, PTPRH, PTPRJ, PTPRK, PTPRN, PTPRN2, PTPRO, PTPRS, PTPRT, PTPRT-DT, PTPRU, PTPRVP, PTPRZ1, PTRH1, PTRH2, PTRHD1, PTS,
PTTG1, PTTG1IP, PUDP, PUDPP3, PUF60, PUM1, PUM2, PUM3, PURA, PURB, PURG, PUS1, PUS10, PUS7, PUS7L, PUSL1, PVALEF, PVR, PVT1, PWP1, PWP2, PWWP2A, PWWP3A, PXDC1, PXDN,
PXK, PXMP2, PXMP4, PXN, PXN-AS1, PXYLP1, PYCARD, PYCARD-AS1, PYCR1, PYCR2, PYCR3, PYGB, PYGL, PYGM, PYGO1, PYGO2, PYM1, PYROXD1, PYROXD2, PYURF, PYY, PYY2, QARS1, QDPR, QKI,
QNG1, QPCT, QPCTL, QPRT, QRFPR, QRICH1, QSER1, QSOX1, QSOX2, QTGAL, QTMAN, QTMAN-AS1, QTRT1, QTRT2, R3HCC1, R3HCC1L, R3HDM1, R3HDM2, R3HDM2-DT, R3HDM4, RAB10, RAB11A, RAB11B, RAB11B-AS1, RAB11FIP1,
RAB11FIP2, RAB11FIP3, RAB11FIP4, RAB11FIP5, RAB12, RAB13, RAB15, RAB17, RAB17-DT, RAB18, RAB1A, RAB1B, RAB20, RAB21, RAB22A, RAB23, RAB26, RAB27A, RAB28, RAB29, RAB2A, RAB2B, RAB30, RAB30-DT, RAB31,
RAB33B, RAB33B-AS1, RAB34, RAB35, RAB35-AS1, RAB36, RAB37, RAB38, RAB3A, RAB3D, RAB3GAP1, RAB3GAP2, RAB3IL1, RAB3IP, RAB3IP-DT, RAB40B, RAB40C, RAB43, RAB4A, RAB4A-AS1, RAB4B, RAB5B, RAB5IF, RAB6A, RAB6B,
RAB7A, RAB7B, RAB8A, RAB8B, RAB9B, RABAC1, RABEP1, RABEP2, RABGAP1, RABGAP1L, RABGAP1L-DT, RABGEF1, RABGGTA, RABL2B, RABL3, RABL6, RAC1, RAC2, RAC3, RACGAP1, RACK1, RAD1, RAD17, RAD18, RAD21,
RAD21-AS1, RAD21L1, RAD23A, RAD23B, RAD50, RAD51, RAD51-AS1, RAD51AP1, RAD51AP2, RAD51C, RAD51D, RAD52, RAD54L, RAD9A, RAD9B, RADX, RAE1, RAET1E, RAET1E-AS1, RAET1K, RAF1, RAG1, RAI1, RAI14, RAI2,
RALA, RALB, RALBP1, RALGAPB, RALGDS, RALGPS1, RALGPS2, RALY, RALYL, RAMP1, RAN, RANBP1, RANBP10, RANBP17, RANBP3, RANBP3-DT, RANBP6, RANBP9, RANGAP1, RANGRF, RAP1A, RAP1B, RAP1GAP, RAP1GAP2, RAP1GDS1,
RAP2A, RAP2B, RAP2C, RAP2C-AS1, RAPGEF2, RAPGEF3, RAPGEF4, RAPGEF4-AS1, RAPGEF5, RAPGEF6, RAPGEFL1, RAPH1, RARA, RARA-AS1, RARB, RARG, RARRES1, RARS2, RASA1, RASA2, RASA3, RASA4, RASAL1, RASAL2, RASAL2-AS1,
RASAL3, RASD1, RASD2, RASEF, RASGEF1A, RASGEF1B, RASGEF1C, RASGRF1, RASGRF2, RASGRP2, RASGRP4, RASIP1, RASL10A, RASL10B, RASL11A, RASL11B, RASSF1, RASSF1-AS1, RASSF10, RASSF2, RASSF3, RASSF3-AS1, RASSF4, RASSF5, RASSF7,
RASSF8, RASSF8-AS1, RAVER1, RAVER2, RAX2, RB1, RB1-DT, RB1CC1, RBAK, RBAK-RBAKDN, RBAKDN, RBBP4, RBBP5, RBBP6, RBBP7, RBBP8, RBBP9, RBFA, RBFOX1, RBFOX2, RBFOX3, RBIS, RBKS, RBL1, RBL2,
RBM10, RBM11, RBM12, RBM12B, RBM12B-DT, RBM14, RBM14-RBM4, RBM15, RBM15-AS1, RBM15B, RBM19, RBM20, RBM22, RBM24, RBM25, RBM26, RBM26-AS1, RBM28, RBM3, RBM33, RBM33-DT, RBM34, RBM38, RBM39, RBM4,
RBM42, RBM43, RBM45, RBM47, RBM48, RBM4B, RBM5, RBM6, RBM7, RBM8A, RBMS1, RBMS3, RBMS3-AS3, RBMX2, RBP1, RBPJ, RBPMS, RBPMS-AS1, RBPMS2, RBSN, RBX1, RC3H1, RC3H1-DT, RC3H2, RCAN1,
RCAN2, RCAN2-DT, RCAN3, RCBTB1, RCBTB2, RCC1, RCC1L, RCC2, RCCD1, RCE1, RCHY1, RCL1, RCN1, RCN2, RCOR1, RCOR2, RCOR3, RD3, RDH10, RDH10-AS1, RDH11, RDH13, RDH5, RDM1, RDM1P5,
RDX, REC8, RECK, RECQL4, RECQL5, REEP2, REEP3, REEP5, REEP6, REL, REL-DT, RELA, RELB, RELCH, RELL1, RELL2, RELT, RENBP, REPIN1, REPS1, REPS2, RER1, RERE, RERG, RESF1,
RESP18, REST, RET, RETREG1, RETREG2, RETREG3, REV1, REV3L, REX1BD, REXO2, REXO4, REXO5, RF02164, RFC1, RFC2, RFC4, RFC5, RFESD, RFFL, RFK, RFNG, RFPL2, RFTN1, RFWD3, RFX1,
RFX2, RFX3, RFX4, RFX5, RFX5-AS1, RFX6, RFX7, RFXANK, RFXAP, RGCC, RGL1, RGL2, RGL3, RGMA, RGMB, RGMB-AS1, RGN, RGP1, RGS10, RGS12, RGS14, RGS16, RGS17, RGS19, RGS2,
RGS20, RGS3, RGS5, RGS7, RGS8, RGS9, RGS9BP, RHBDD1, RHBDD2, RHBDD3, RHBDF1, RHBDF2, RHBDL2, RHBDL3, RHCE, RHCG, RHEB, RHEBL1, RHOA, RHOBTB1, RHOBTB2, RHOBTB3, RHOC, RHOD, RHOF,
RHOG, RHOJ, RHOQ, RHOT1, RHOT2, RHOU, RHOXF1P1, RHPN1, RHPN1-AS1, RHPN2, RIBC1, RIC1, RIC3, RIC3-DT, RIC8A, RIC8B, RICTOR, RIDA, RIF1, RIGI, RIIAD1, RILP, RILPL1, RIMKLA, RIMKLB,
RIMOC1, RIMS1, RIMS2, RIMS3, RIMS4, RIN1, RIN2, RIN3, RING1, RINL, RINT1, RIOK1, RIOK2, RIOK3, RIOX2, RIPK1, RIPK2, RIPK4, RIPOR1, RIPOR2, RIPOR3, RIPPLY2, RIT1, RITA1, RLBP1,
RLF, RLIG1, RLIM, RMC1, RMDN1, RMDN2, RMDN3, RMI1, RMI2, RMND1, RMND5A, RMND5B, RMP24, RMP64, RMRP, RN7SKP113, RN7SKP114, RN7SKP148, RN7SKP154, RN7SKP167, RN7SKP175, RN7SKP216, RN7SKP276, RN7SKP94, RN7SL1,
RN7SL105P, RN7SL154P, RN7SL2, RN7SL211P, RN7SL254P, RN7SL263P, RN7SL297P, RN7SL346P, RN7SL34P, RN7SL380P, RN7SL391P, RN7SL468P, RN7SL484P, RN7SL494P, RN7SL521P, RN7SL524P, RN7SL525P, RN7SL546P, RN7SL649P, RN7SL665P, RN7SL688P, RN7SL774P, RN7SL815P, RN7SL841P, RN7SL850P,
RN7SL96P, RNA5S11, RNA5SP146, RNA5SP155, RNA5SP158, RNA5SP184, RNA5SP206, RNA5SP21, RNA5SP257, RNA5SP283, RNA5SP321, RNA5SP358, RNA5SP363, RNA5SP375, RNA5SP379, RNA5SP470, RNA5SP478, RNA5SP493, RNA5SP528, RNA5SP531, RNA5SP89, RNA5SP90, RNASE1, RNASE11, RNASE13,
RNASE4, RNASE8, RNASEH1, RNASEH1-DT, RNASEH2C, RNASEK, RNASEK-C17orf49, RNASEL, RNASET2, RND1, RND2, RND3, RNF10, RNF103, RNF103-CHMP3, RNF11, RNF111, RNF113A, RNF114, RNF115, RNF121, RNF122, RNF123, RNF125, RNF126,
RNF13, RNF130, RNF138, RNF139, RNF139-DT, RNF14, RNF141, RNF144A, RNF144B, RNF145, RNF148, RNF149, RNF150, RNF152, RNF157, RNF157-AS1, RNF166, RNF167, RNF168, RNF169, RNF170, RNF180, RNF182, RNF183, RNF185,
RNF187, RNF19A, RNF19B, RNF2, RNF207, RNF208, RNF213, RNF213-AS1, RNF214, RNF215, RNF216, RNF216P1, RNF217, RNF220, RNF222, RNF223, RNF225, RNF227, RNF24, RNF25, RNF31, RNF32, RNF32-DT, RNF34, RNF38,
RNF4, RNF40, RNF41, RNF43, RNF44, RNF5, RNF6, RNF7, RNF8, RNFT1, RNFT1-DT, RNFT2, RNGTT, RNH1, RNMT, RNPEP, RNPEPL1, RNPS1, RNU1-47P, RNU1-6P, RNU1-78P, RNU1-88P, RNU12, RNU2-17P, RNU2-2,
RNU2-32P, RNU2-37P, RNU2-63P, RNU4-1, RNU4-41P, RNU4-60P, RNU4ATAC, RNU4ATAC12P, RNU4ATAC16P, RNU5D-1, RNU5E-1, RNU5E-6P, RNU5F-8P, RNU6-103P, RNU6-1065P, RNU6-1160P, RNU6-1196P, RNU6-1228P, RNU6-1234P, RNU6-1309P, RNU6-1311P, RNU6-163P, RNU6-180P, RNU6-202P, RNU6-285P,
RNU6-288P, RNU6-312P, RNU6-336P, RNU6-377P, RNU6-425P, RNU6-430P, RNU6-487P, RNU6-564P, RNU6-570P, RNU6-604P, RNU6-7, RNU6-702P, RNU6-724P, RNU6-759P, RNU6-781P, RNU6-8, RNU6-819P, RNU6-87P, RNU6-89P, RNU6-9, RNU6-91P, RNU6-92P, RNU6-947P, RNU6-951P, RNU6-993P,
RNU6ATAC, RNU6ATAC20P, RNU6ATAC34P, RNU7-1, RNU7-105P, RNU7-143P, RNU7-169P, RNU7-175P, RNU7-200P, RNU7-27P, RNU7-75P, RNVU1-1, RNVU1-14, RNVU1-15, RNVU1-2, RNVU1-21, RNVU1-23, RNVU1-27, RNVU1-2A, RNVU1-3, RNVU1-4, RNY1P10, RNY3, RO60, ROBO1,
ROBO2, ROBO3, ROCK1, ROCK2, ROGDI, ROM1, ROMO1, ROPN1L, ROR1, ROR1-AS1, ROR2, RORA, RORA-AS1, RORB, ROSSALIND, RP2, RP9, RP9P, RPA1, RPA2, RPA3, RPAIN, RPAP1, RPAP3, RPF2,
RPGR, RPGRIP1, RPGRIP1L, RPH3A, RPH3AL, RPH3AL-AS1, RPIA, RPL10, RPL10A, RPL10P15, RPL10P9, RPL11, RPL12, RPL12P12, RPL13, RPL13A, RPL13P12, RPL13P5, RPL14, RPL15, RPL17P43, RPL18, RPL18P12, RPL19, RPL21P125,
RPL21P13, RPL21P18, RPL21P19, RPL21P2, RPL21P92, RPL22, RPL22P3, RPL23, RPL23A, RPL23AP11, RPL23AP5, RPL23AP79, RPL23AP82, RPL26, RPL26L1, RPL26L1-AS1, RPL26P29, RPL26P8, RPL27, RPL27A, RPL27P10, RPL28, RPL29, RPL3, RPL30,
RPL31, RPL31P2, RPL31P21, RPL31P29, RPL31P38, RPL31P57, RPL32, RPL32P18, RPL32P27, RPL34, RPL34-DT, RPL35, RPL35A, RPL36, RPL36A, RPL36A-HNRNPH2, RPL36AL, RPL37, RPL38, RPL39, RPL39L, RPL5, RPL6, RPL7, RPL7A,
RPL7AP75, RPL7L1P12, RPL7L1P8, RPL8, RPL9, RPL9P12, RPLP0, RPLP0P2, RPLP1, RPLP2, RPN1, RPP14, RPP25, RPP25L, RPP38, RPP38-DT, RPP40, RPRD1A, RPRD1B, RPRD2, RPRM, RPS10, RPS10-NUDT3, RPS11, RPS12,
RPS12P7, RPS13, RPS14, RPS14P10, RPS15, RPS15A, RPS15AP32, RPS16, RPS16P7, RPS17, RPS18, RPS19, RPS19BP1, RPS2, RPS20P28, RPS20P29, RPS20P33, RPS21, RPS24, RPS25, RPS26, RPS27, RPS27L, RPS27P30, RPS28,
RPS29, RPS29P14, RPS2P28, RPS2P36, RPS3A, RPS3AP22, RPS4X, RPS4XP11, RPS4XP16, RPS4XP8, RPS5, RPS6, RPS6KA1, RPS6KA2, RPS6KA3, RPS6KA4, RPS6KA5, RPS6KA6, RPS6KB1, RPS6KB2, RPS6KC1, RPS6KL1, RPS7, RPS8, RPS9,
RPSAP28, RPSAP31, RPTOR, RPUSD1, RPUSD2, RPUSD3, RPUSD4, RRAD, RRAGA, RRAGB, RRAGC, RRAGC-DT, RRAGD, RRAS, RRAS2, RREB1, RRM1, RRM2, RRM2B, RRN3, RRN3P1, RRN3P3, RRP1, RRP12, RRP15,
RRP1B, RRP36, RRP7A, RRP7BP, RRP8, RRS1, RSAD1, RSBN1, RSBN1L, RSF1, RSKR, RSL1D1, RSPH1, RSPH1-DT, RSPH14, RSPH3, RSPH9, RSPO1, RSPO2, RSPO4, RSPRY1, RSRC1, RSRC2, RSRP1, RSU1,
RTBDN, RTEL1-TNFRSF6B, RTF1, RTF2, RTKN, RTKN2, RTL10, RTL5, RTL8A, RTL8B, RTL8C, RTN1, RTN2, RTN3, RTN4, RTN4R, RTN4RL1, RTN4RL1-AS1, RTN4RL2, RTTN, RUBCN, RUBCNL, RUFY1, RUFY2, RUFY3,
RUFY4, RUMY1, RUMY2, RUNDC1, RUNDC3A, RUNDC3B, RUNX1T1, RUNX2, RUNX3, RUSC1, RUSC1-AS1, RUSC2, RUVBL1, RUVBL1-AS1, RUVBL2, RWDD1, RWDD2A, RWDD3, RWDD3-DT, RWDD4, RXFP4, RXRA, RXRB, RXYLT1, RYK,
RYR2, RYR3, RYR3-DT, S100A1, S100A10, S100A11, S100A13, S100A14, S100A16, S100A2, S100A4, S100A5, S100A9, S100B, S100P, S100PBP, S100Z, S1PR1, S1PR2, S1PR5, SAAL1, SAC3D1, SACK1B, SACK1C, SACK1E,
SACK1F, SACK1G, SACM1L, SACS, SAE1, SAFB, SAFB2, SAG, SALL1, SALL2, SALL4, SAMD10, SAMD11, SAMD13, SAMD14, SAMD3, SAMD4A, SAMD4B, SAMD5, SAMD8, SAMM50, SAMTOR, SANBR, SAP130, SAP18,
SAP25, SAP30, SAP30-DT, SAP30BP, SAP30BP-AS1, SAP30L, SAP30L-AS1, SAPCD1, SAPCD2, SAR1A, SAR1B, SARAF, SARDH, SARM1, SARNP, SARS1, SARS2, SART3, SASS6, SAT1, SAT1-DT, SAT2, SATB1, SATB2, SATB2-AS1,
SAV1, SAXO1, SAXO2, SAXO3, SAXO4, SAXO5, SAXO6, SBDSP1, SBF2, SBF2-AS1, SBK2, SBNO1, SBNO1-AS1, SBNO2, SBSN, SC5D, SCAANT1, SCAF1, SCAF11, SCAF4, SCAF8, SCAI, SCAMP1, SCAMP1-AS1, SCAMP2,
SCAMP3, SCAMP4, SCAMP5, SCAND3, SCAND3-AS1, SCAP, SCAPER, SCARA3, SCARA5, SCARB1, SCARB2, SCARF1, SCARNA13, SCARNA16, SCARNA17, SCARNA2, SCART1, SCCPDH, SCD, SCD5, SCFD1, SCFD2, SCG3, SCG5, SCGB1D2,
SCHIP1, SCIN, SCIRT, SCLT1, SCLY, SCMH1, SCMH1-DT, SCML2, SCN1B, SCN3B, SCN4A, SCN4B, SCN5A, SCN7A, SCN8A, SCN9A, SCNN1A, SCNN1B, SCO1, SCO2, SCOC, SCPEP1, SCRIB, SCRN2, SCRN3,
SCRT1, SCUBE1, SCUBE1-AS1, SCUBE2, SCUBE3, SCYL1, SCYL2, SCYL3, SDAD1P1, SDC1, SDC2, SDC3, SDC4, SDCBP, SDCBP2, SDCBP2-AS1, SDCCAG8, SDE2, SDF2, SDF2L1, SDF4, SDHA, SDHAF1, SDHAF2, SDHAF3,
SDHAF4, SDHAP1, SDHAP2, SDHAP3, SDHAP4, SDHB, SDHC, SDHD, SDK1, SDK1-AS1, SDK2, SDR16C5, SDR39U1, SDSL, SEC11A, SEC11C, SEC13, SEC14L1, SEC14L2, SEC14L3, SEC14L5, SEC1P, SEC22A, SEC22C, SEC23A,
SEC23A-AS1, SEC23IP, SEC24B, SEC24B-AS1, SEC24C, SEC24D, SEC31A, SEC31B, SEC61A1, SEC61A2, SEC61B, SEC61G, SEC61G-DT, SEC62, SEC63, SECISBP2, SECISBP2L, SEH1L, SEL1L, SEL1L2, SEL1L3, SELE, SELENBP1, SELENOF, SELENOH,
SELENOI, SELENOK, SELENOM, SELENOO, SELENOOLP, SELENOP, SELENOS, SELENOT, SELENOW, SELL, SEM1, SEMA3A, SEMA3B, SEMA3C, SEMA3D, SEMA3F, SEMA3G, SEMA4A, SEMA4B, SEMA4C, SEMA4D, SEMA4F, SEMA4G, SEMA5B, SEMA6A,
SEMA6C, SEMA6D, SEMA7A, SENP1, SENP2, SENP3, SENP5, SENP6, SENP7, SENP8, SEPHS1, SEPTIN1, SEPTIN10, SEPTIN11, SEPTIN2, SEPTIN3, SEPTIN4, SEPTIN5, SEPTIN6, SEPTIN7, SEPTIN7-DT, SEPTIN7P13, SEPTIN7P2, SEPTIN7P9, SEPTIN8,
SEPTIN9, SEPTIN9-DT, SERAC1, SERBP1, SERF2, SERGEF, SERHL, SERHL2, SERINC2, SERINC4, SERINC5, SERP1, SERPINA1, SERPINB1, SERPINB6, SERPINB8, SERPINE1, SERPINE2, SERPING1, SERPINI1, SERTAD1, SERTAD2, SERTAD3, SERTAD3-AS1, SERTAD4,
SERTM1, SESN1, SESN2, SESN3, SESTD1, SET, SETBP1, SETBP1-DT, SETD1A, SETD1B, SETD2, SETD3, SETD4, SETD5, SETD6, SETD9, SETDB1, SETDB2, SETMAR, SETX, SEZ6, SEZ6L, SEZ6L2, SF1, SF3A1,
SF3A2, SF3A3, SF3B1, SF3B2, SF3B3, SF3B4, SF3B5, SF3B6, SFI1, SFMBT1, SFMBT2, SFN, SFPQ, SFR1, SFRP1, SFRP4, SFRP5, SFSWAP, SFT2D1, SFT2D2, SFT2D3, SFTPA2, SFTPB, SFTPC, SFXN1,
SFXN2, SFXN3, SFXN4, SFXN5, SGCA, SGCB, SGF29, SGK1, SGK2, SGK3, SGMS1, SGMS2, SGO2, SGPL1, SGPP2, SGSH, SGSM1, SGSM2, SGSM3, SGTB, SH2B1, SH2B2, SH2B3, SH2D2A, SH2D3A,
SH2D3C, SH2D4A, SH2D5, SH2D6, SH2D7, SH3BGR, SH3BGRL, SH3BGRL2, SH3BGRL3, SH3BP1, SH3BP2, SH3BP4, SH3BP5, SH3BP5L, SH3D19, SH3GL1, SH3GL3, SH3GLB1, SH3GLB2, SH3KBP1, SH3PXD2A, SH3PXD2A-AS1, SH3PXD2B, SH3RF1, SH3RF2,
SH3RF3, SH3TC1, SH3YL1, SHANK1, SHANK2, SHARPIN, SHB, SHBG, SHC1, SHC4, SHCBP1, SHF, SHFL, SHH, SHISA2, SHISA3, SHISA4, SHISA5, SHISA7, SHISA8, SHISA9, SHISAL1, SHISAL2B, SHKBP1, SHLD2,
SHLD3, SHMT1, SHMT2, SHOC2, SHOX2, SHPK, SHPRH, SHQ1, SHROOM1, SHROOM3, SHTN1, SIAE, SIAH1, SIAH2, SIDT2, SIGIRR, SIGLEC10, SIGMAR1, SIK2, SIK3, SIL1, SIM1, SIM2, SIN3A, SIN3B,
SINHCAF, SIPA1, SIPA1L1, SIPA1L3, SIRAL1, SIRAL2, SIRPA, SIRT1, SIRT2, SIRT3, SIRT5, SIRT6, SIRT7, SIVA1, SIX1, SIX2, SIX3, SIX3-AS1, SIX4, SIX5, SKA1, SKA2, SKA3, SKAP2, SKI,
SKIC3, SKIC8, SKIDA1, SKIL, SKOR1, SKP1, SKP2, SLAIN1, SLAIN2, SLAMF8, SLBP, SLC10A3, SLC10A7, SLC11A2, SLC12A2, SLC12A2-DT, SLC12A4, SLC12A5, SLC12A5-AS1, SLC12A6, SLC12A7, SLC12A8, SLC12A9, SLC12A9-AS1, SLC13A4,
SLC13A5, SLC14A1, SLC15A1, SLC15A3, SLC15A4, SLC16A1, SLC16A10, SLC16A11, SLC16A12, SLC16A13, SLC16A2, SLC16A3, SLC16A4, SLC16A5, SLC16A6, SLC16A7, SLC16A9, SLC17A5, SLC17A7, SLC17A9, SLC18A3, SLC18B1, SLC19A1, SLC19A2, SLC19A3,
SLC1A1, SLC1A2, SLC1A2-AS2, SLC1A3, SLC1A3-AS1, SLC1A4, SLC1A5, SLC1A6, SLC20A1, SLC20A2, SLC22A11, SLC22A15, SLC22A17, SLC22A23, SLC22A3, SLC22A31, SLC22A4, SLC22A5, SLC22A7, SLC23A2, SLC24A1, SLC24A3, SLC24A4, SLC25A1, SLC25A10,
SLC25A11, SLC25A12, SLC25A13, SLC25A14, SLC25A15, SLC25A16, SLC25A17, SLC25A18, SLC25A20, SLC25A21, SLC25A22, SLC25A23, SLC25A24, SLC25A25, SLC25A27, SLC25A28, SLC25A29, SLC25A3, SLC25A30, SLC25A32, SLC25A33, SLC25A35, SLC25A36, SLC25A37, SLC25A39

Factor: EGR2 (early growth response 2)
